# Mast cell, Stomach, Gastric Cancer

Organism: Homo sapiens
Source: CellMarker 2.0
Tissue: Stomach
Condition: Gastric Cancer

Marker genes (36):
- ABCC4 (ATP binding cassette subfamily C member 4 (PEL blood group)): experiment (PMID 34054812)
- ADCYAP1 (adenylate cyclase activating polypeptide 1): experiment (PMID 34054812)
- CALB2 (calbindin 2): experiment (PMID 34054812)
- CEACAM8 (CEA cell adhesion molecule 8): experiment (PMID 34054812)
- CLU (clusterin): experiment (PMID 34745098)
- CMA1 (chymase 1): experiment (PMID 34054812)
- CPA3 (carboxypeptidase A3): experiment (PMID 32060101, 34054812, 34745098)
- CTSG (cathepsin G): experiment (PMID 34054812)
- ELANE (elastase, neutrophil expressed): reported as ELA2; experiment (PMID 34054812)
- GATA2 (GATA binding protein 2): experiment (PMID 34054812)
- HDC (histidine decarboxylase): experiment (PMID 34054812)
- HPGD (15-hydroxyprostaglandin dehydrogenase): experiment (PMID 34054812)
- HPGDS (hematopoietic prostaglandin D synthase): experiment (PMID 34745098)
- KIT (KIT proto-oncogene, receptor tyrosine kinase): experiment (PMID 34054812)
- LOC339524: experiment (PMID 34054812)
- MA4A2: experiment (PMID 34976204)
- MAOB (monoamine oxidase B): experiment (PMID 34054812)
- MLPH (melanophilin): experiment (PMID 34054812)
- MPO (myeloperoxidase): experiment (PMID 34054812)
- MS4A2 (membrane spanning 4-domains A2): experiment (PMID 32060101, 34054812)
- NM_003293: experiment (PMID 34054812)
- NR0B1 (nuclear receptor subfamily 0 group B member 1): experiment (PMID 34054812)
- PPM1H (protein phosphatase, Mg2+/Mn2+ dependent 1H): experiment (PMID 34054812)
- PRG2 (proteoglycan 2, pro eosinophil major basic protein): experiment (PMID 34054812)
- PTGDS (prostaglandin D2 synthase): reported as PGDS; experiment (PMID 34054812)
- PTGS1 (prostaglandin-endoperoxide synthase 1): experiment (PMID 34054812)
- RGS13 (regulator of G protein signaling 13): experiment (PMID 34745098)
- SCG2 (secretogranin II): experiment (PMID 34054812)
- SIGLEC6 (sialic acid binding Ig like lectin 6): experiment (PMID 34054812)
- SLC18A2 (solute carrier family 18 member A2): experiment (PMID 34054812)
- SLC24A3 (solute carrier family 24 member 3): experiment (PMID 34054812)
- TAL1 (TAL bHLH transcription factor 1, erythroid differentiation factor): experiment (PMID 34054812)
- TPSAB1 (tryptase alpha/beta 1): experiment (PMID 31067475, 32060101, 34054812, 34745098)
- TPSB2 (tryptase beta 2): experiment (PMID 31067475, 32060101, 34054812)
- Tryptase: experiment (PMID 32511132)
- VWA5A (von Willebrand factor A domain containing 5A): reported as LOH11CR2A; experiment (PMID 34054812)

Cell Ontology: CL:0000097
Papers: Single-Cell Genomic Characterization Reveals the Cellular Reprogramming of the Gastric Tumor Microenvironment. Clinical cancer research : an official journal of the American Association for 2020 (PMID 32060101) | Dissecting the Single-Cell Transcriptome Network Underlying Gastric Premalignant Lesions and Early Gastric Cancer. Cell reports 2019 (PMID 31067475) | Latency-associated Peptide Identifies Immunoevasive Subtype Gastric Cancer With Poor Prognosis and Inferior Chemotherapeutic Responsiveness. Annals of surgery 2020 (PMID 32511132) | Immune Landscape of Gastric Carcinoma Tumor Microenvironment Identifies a Peritoneal Relapse Relevant Immune Signature. Frontiers in immunology 2021 (PMID 34054812) | A Dynamic Transcriptome Map of Different Tissue Microenvironment Cells Identified During Gastric Cancer Development Using Single-Cell RNA Sequencing. Frontiers in immunology 2021 (PMID 34745098) | Single-cell RNA sequencing reveals a pro-invasive cancer-associated fibroblast subgroup associated with poor clinical outcomes in patients with gastric cancer. Theranostics 2022 (PMID 34976204)
